Organism: Homo sapiens
Source: ChEA3 tissue library, all tissues
Content: genes co-expressed with the factor in samples of this tissue

Co-expressed genes (300):
DLX2, DLX1, DLX6, ATAT1, MLLT11, GAD1, VSTM2A, CRMP1, PFN2, SP9, TUBB2BP1, FEZ1, JPT1, NRXN3, SLC32A1, YWHAQ, FXYD6, RTN1, EPHA5, NXPH1, GSTA4, GNG2, TERF2IP, ST8SIA5, INA,
GAD2, TUBB2A, PDZRN4, USP11, KLHL7, ACTL6B, NREP, REEP1, FNBP1L, SSBP2, RTN3, BRINP2, PAFAH1B3, MAGED4B, TUBA1A, BLCAP, C18orf32, TUBB2B, MRFAP1L1, AKAP7, RP11-17M15.2, DPYSL5, SOX11, FAM110B, HSDL1,
ATXN7L3B, RAB2A, STMN1, PCDHB2, TUBB3, CH17-472G23.1, ITFG1, SMARCE1, PJA1, IP6K2, CADM1, SLC16A14, SERINC1, WDR47, KLHL9, PDE1A, CHTOP, PNMA1, BMP3, MAPK10, MARCHF6, RP11-318K12.3, GDAP1, LHX6, JAKMIP2,
NAP1L3, TCF4, KLC1, MACROH2A2, BTF3L4, KLF7, MAGED1, CTB-50E14.5, ROBO1, H3-3B, ZNF821, ZNF300, SLC6A1, CD200, CEP170, DDX5, ZFP1, TMEM35A, NSG1, CXADR, DYNC1I2, NUDT11, PPP2R1A, WSB1, RUFY2,
RAD54L2, MAGEL2, PSPHP1, PRMT2, ARX, MOAP1, SOX4, TRO, CEP170P1, WDR45BP1, PLS3, MAP2, CLDN16, NECAP1, RP11-508N22.9, TAGLN3, BRD9P2, WASF1, DGCR6, SERINC4, BRD3, TSG101, RP11-344E13.1, CTNNA2, KIFBP,
PAK5, GRIA4, ZNF737, DTD1, RP11-403B2.10, RUFY3, TMPRSS11GP, ARMH4, RP11-599B13.6, DCTN3, NYAP2, FAM218A, RAB1A, GDAP1L1, RP11-835E18.4, NOL4L, ZNF540, ST8SIA2, FAM241B, ZC4H2, RAB18, NOL4, CLASP2, TPGS2, ARL2BP,
DHPS, RBM18, SOX6, ADGRB3, GALNT14, RASD1, KBTBD6, RP11-350O14.18, RUSC2, BEX1, MAPK8, MAGED4, CH17-13I23.3, VPS72, TBCB, CACFD1, KIFAP3, RP11-208G20.2, RP11-746M1.2, AC007906.1, TPST1, BMERB1, TSC22D1, PIK3R3, ZNF627,
RP11-15K19.2, CALM2, HSF2, GABRA3, CCDC28B, RAB8B, ZSCAN9, ST7, ATP6V0E2, MTSS1, KIDINS220, SARAF, RCN2, ASCL1, ARL4D, ZNF776, PPP2CA, BEX4, PKIA, TCAF1P1, LY6H, RO60, RNF180, HMGN1, RRAGA,
RAB33A, STRAP, PAIP2, ZNF714, PGAP1, NXPH2, ZNF253, NGRN, AASDHPPT, ELAVL4, GABARAPL2, ZSCAN26, RBBP4P1, CRYZL1, STX12, WNT7A, OR13E1P, MORN4, AC007326.1, USP33, NARF, INSL4, UBQLN2, ATXN10, ZEB2,
RBFOX2, KDM5B, TMEM169, ERCC6L2, SNTG1, GAL3ST3, ATAD1, TP53RK, ANKRD46, CERS5, MAP1LC3B2, TMEM254, PDIK1L, GABRA2, NCBP2, GET1, ATF7IP, CTD-3006G17.2, CTC-338M12.13, MORF4L2, TMEM198, RAB6A, PNMA8A, ZBTB17, EIF4G2,
SGIP1, RSPRY1, KCTD13, TUBAP2, AC004951.5, SPIN1, PCDHB15, DBN1, FGD3, PID1, SPIN3, CCDC112, MATCAP1, ARL15, FAM90A11, ATP6V0A1, LEPROTL1, SLC9A6, NOS1AP, UNC79, TRIM36, ATL1, RAI2, DCX, PTPRR,
EIF4A1P10, MEAF6, ZNF260, RP1-37E16.12, CBX5, COMMD2, ENO2, AP004289.1, RP1-161N10.1, PCDHA6, SETBP1, UBE2V2, SLITRK1, ZNF536, ATP6V1G2, CDH2, ING4, EPHA3, YTHDF2, NT5C3B, RAB3IP, KMT2E, SNRPGP8, RND3, TM2D3

Transcription factor: DLX5 (distal-less homeobox 5)
